Compounds and their targets, Probes & Drugs
Organism: Homo sapiens
Each line gives the genes, then the name.

MAPK9 (biochemical pActivity 7.0); MAPK10 (inhibitor; biochemical pActivity 6.83; cellular pActivity 7.27); MAPK8 (inhibitor; biochemical pActivity 7.0) -> JNK-9L
MAPK9 (biochemical pActivity 7.52); MAPKAPK2 (biochemical pActivity 7.07; cellular pActivity 5.29) -> PD081343
MAPK9 (biochemical pActivity 8.08); MAPK10 (biochemical pActivity 8.89); MAPK8 (biochemical pActivity 9.1) -> JNK-1-IN-5
MAPK9 (biochemical pActivity 8.71); MAPK8 (biochemical pActivity 8.68); MAPK10 (biochemical pActivity 9.02) -> PMID25991433-Compound-J3
MAPK9 (biochemical pActivity 9.3); MAPK10 (biochemical pActivity 9.3; cellular pActivity 7.68); MAPK8 (biochemical pActivity 8.89; cellular pActivity 8.89) -> JNK-IN-11
MAPK9 (inhibitor; biochemical pActivity 5.84); MAPK10 (inhibitor; biochemical pActivity 7.52); MAPK8 (biochemical pActivity 7.52; cellular pActivity 5.58) -> TPKI-100
MAPKAPK2 (biochemical pActivity 4.06) -> PD199916
MAPKAPK2 (biochemical pActivity 4.66) -> MMI-0100
MAPKAPK2 (biochemical pActivity 5.6); MAPKAPK5 (biochemical pActivity 4.72) -> PD218456
MAPKAPK2 (biochemical pActivity 5.64); FGFR4 (covalent; biochemical pActivity 7.24; cellular pActivity 7.22) -> PD168879
MAPKAPK2 (biochemical pActivity 6.96; cellular pActivity 6.46) -> MK2-IN-1
MAPKAPK2 (biochemical pActivity 7.14); MAPK9 (biochemical pActivity 9.0) -> PD084937
MAPKAPK2 (biochemical pActivity 7.59; cellular pActivity 5.67) -> PD218951
MAPKAPK2 (biochemical pActivity 7.5; cellular pActivity 5.89); MAPK9 (biochemical pActivity 7.96) -> PD080706
MAPKAPK2 (biochemical pActivity 8.3); MAPK9 (biochemical pActivity 7.12) -> PD082139
MAPKAPK2 (biochemical pActivity 8.3; cellular pActivity 5.03); MAPK9 (biochemical pActivity 7.12) -> PD084913
MAPKAPK2 (biochemical pActivity 8.3; cellular pActivity 5.78); MAPK9 (biochemical pActivity 7.42) -> PD083708
MAPKAPK2 (cellular pActivity 6.52) -> PD129225
MAPKAPK2 (inhibitor); MARK3 (inhibitor) -> CBP-501
MAPKAPK2 (inhibitor; biochemical pActivity 5.86) -> GSK326180A
MAPKAPK2 (inhibitor; biochemical pActivity 6.81) -> Gamcemetinib
MAPKAPK5 (biochemical pActivity 5.09); MAPK1 (biochemical pActivity 6.57); MAPKAPK2 (inhibitor; biochemical pActivity 7.68) -> zunsemetinib
MAPKAPK5 (inhibitor; biochemical pActivity 7.43) -> GLPG0259
MAPKAPK5 (inhibitor; drug target) -> GLPG-0259
MAPT (binding agent, modulator); MAOA (binding agent); MAOB (binding agent) -> FLORTAUCIPIR
MAPT (biochemical pActivity 4.3); LMNA (biochemical pActivity 5.95) -> WAY-333252
MAPT (biochemical pActivity 4.35) -> MMV011567
MAPT (biochemical pActivity 4.35) -> WAY-646458
MAPT (biochemical pActivity 4.35) -> WAY-349904
MAPT (biochemical pActivity 4.35) -> PD226109
MAPT (biochemical pActivity 4.35) -> PD226411
MAPT (biochemical pActivity 4.35); AMPC (biochemical pActivity 4.95) -> Phenazine
MAPT (biochemical pActivity 4.35); GFER (biochemical pActivity 5.93) -> PD230106
MAPT (biochemical pActivity 4.35); HPGD (biochemical pActivity 4.95) -> WAY-642289
MAPT (biochemical pActivity 4.35); IMPA1 (biochemical pActivity 7.3) -> WAY-630921
MAPT (biochemical pActivity 4.35); LMNA (biochemical pActivity 5.25); NFO (biochemical pActivity 5.15) -> gamma-Acetylinic GABA
MAPT (biochemical pActivity 4.35); LMNA (biochemical pActivity 7.65) -> PD229461
MAPT (biochemical pActivity 4.35); NPC1 (biochemical pActivity 5.45); RAB9A (biochemical pActivity 5.25) -> PD228086
MAPT (biochemical pActivity 4.35); NS1 (biochemical pActivity 4.65) -> PD236303
MAPT (biochemical pActivity 4.35); PKM (biochemical pActivity 6.2) -> PD227499
